Neoterebra variegata: curated Gene Ontology annotations
Source: UniProt-GOA
Evidence codes: EXP inferred from experiment

extracellular region (cellular component, GO:0005576)
- A0A0B4J184 (Venom peptide Tv1): located in, EXP PMID:24713808
